microRNA set: Ppig
Species: Mus musculus
Database: miEAA, miRTarBase mature

microRNAs (5):
- mmu-miR-15a-5p
- mmu-miR-17-5p
- mmu-miR-26a-5p
- mmu-miR-324-3p
- mmu-miR-34b-5p
